Phenotype: abnormal Z line morphology
Species: Mus musculus
Database: Mouse Genome Informatics, Mammalian Phenotype annotations of single-gene genotypes
Description: any structural anomaly in the cross-striation bisecting the I band of striated muscle myofibrils and serving as the anchoring point of actin filaments at either end of the sarcomere
Identifier: MP:0004091
Synonyms: abnormal Z-line morphology
Parent terms: is a abnormal I band morphology
Child terms with annotated genes: absent Z line (3); diffuse Z line (4)

Genes whose perturbation gives this phenotype (33):
- Hey2 (hairy/enhancer-of-split related with YRPW motif 2): Hey2<tm1Kkb>/Hey2<tm1Kkb> PMID:23288164
- Cacna1s (calcium channel, voltage-dependent, L type, alpha 1S subunit): Cacna1s<mdg>/Cacna1s<mdg> PMID:5041196
- Ldb3 (LIM domain binding 3): Ldb3<tm6.2Chen>/Ldb3<tm6.2Chen> PMID:21303826
- Gmppa (GDP-mannose pyrophosphorylase A): Gmppa<tm1d(EUCOMM)Wtsi>/Gmppa<tm1d(EUCOMM)Wtsi> PMID:33755596
- Neb (nebulin): Neb<tm1(cre)Chen>/Neb<tm1(cre)Chen> PMID:16769824; Neb<tm1.1Hgra>/Neb<tm1.1Hgra> PMID:23715096
- Col13a1 (collagen, type XIII, alpha 1): Col13a1<tm1Pih>/Col13a1<tm1Pih> PMID:11583983
- Hspb7 (heat shock protein family B (small) member 7): Hspb7<tm1.2Chen>/Hspb7<tm1.2Chen> PMID:29078393
- Med30 (mediator complex subunit 30): Med30<m1Btlr>/Med30<m1Btlr>
- Mtm1 (X-linked myotubular myopathy gene 1): Mtm1<Gt(OST290577)Lex>/Y PMID:23109424
- Bag3 (BCL2-associated athanogene 3): Bag3<Gt(OST16086)Lex>/Bag3<Gt(OST16086)Lex> PMID:16936253
- Actn2 (actinin alpha 2): Actn2<em1Kage>/Actn2<em1Kage> PMID:36899856
- Ppp2r5c (protein phosphatase 2, regulatory subunit B', gamma): Ppp2r5c<Gt(XP0444)Wtsi>/Ppp2r5c<Gt(XP0444)Wtsi> PMID:24425002
- Myl2 (myosin, light polypeptide 2, regulatory, cardiac, slow): Myl2<tm2.1Chen>/Myl2<tm2.1Chen> PMID:22426213
- Calr (calreticulin): Calr<tm1Mlk>/Calr<tm1Mlk> PMID:17112388
- Pdlim5 (PDZ and LIM domain 5): Pdlim5<tm1.1Chen>/Pdlim5<tm1.1Chen> PMID:20538684
- Des (desmin): Des<tm1.1Ccrs>/Des<tm1.1Ccrs> PMID:25394388
- Dst (dystonin): Dst<Tg4>/Dst<Tg4> PMID:10357897
- Epg5 (ectopic P-granules 5 autophagy tethering factor): Epg5<tm1Ygz>/Epg5<tm1Ygz> PMID:23479740
- Mypn (myopalladin): Mypn<tm1.1Epu>/Mypn<tm1.1Epu> PMID:28017374
- Klhl31 (kelch-like 31): Klhl31<em1Eno>/Klhl31<em1Eno> PMID:28872460
- Lmod3 (leiomodin 3 (fetal)): Lmod3<em1Eno>/Lmod3<em1Eno> PMID:25774500; Lmod3<Tn(pb-Act-RFP)1.1Zhu>/Lmod3<Tn(pb-Act-RFP)1.1Zhu> PMID:26035871
- Casz1 (castor zinc finger 1): Casz1<Gt(CJ0565)Wtsi>/Casz1<Gt(CJ0565)Wtsi> PMID:25190801
- Flnc (filamin C, gamma): Flnc<tm1.1Rsdf>/Flnc<+> PMID:26472074
- Chd4 (chromodomain helicase DNA binding protein 4): Chd4<em1Flc>/Chd4<em1Flc> PMID:37254794
- Gaa (glucosidase, alpha, acid): Gaa<tm1Rabn>/Gaa<tm1Rabn> PMID:9668092
- Hspb8 (heat shock protein family B (small) member 8): Hspb8<tm1Vti>/Hspb8<tm1Vti> PMID:28780615; Hspb8<tm1Vti>/Hspb8<+> PMID:28780615
- Stac3 (SH3 and cysteine rich domain 3): Stac3<tm1a(KOMP)Wtsi>/Stac3<tm1a(KOMP)Wtsi> PMID:23626854
- Kalrn (kalirin, RhoGEF kinase): Kalrn<tm2.1Npl>/Kalrn<tm2.1Npl> PMID:23116210
- Bcar1 (breast cancer anti-estrogen resistance 1): Bcar1<tm1Hhi>/Bcar1<tm1Hhi> PMID:9697697
- Ryr1 (ryanodine receptor 1, skeletal muscle): Ryr1<tm1.1Dhm>/Ryr1<+> PMID:19959667; Ryr1<m1Nisw>/Ryr1<+> PMID:25564733
- Smarcd3 (SWI/SNF related BAF chromatin remodeling complex subunit D3): Smarcd3<tm1.2Bbr>/Smarcd3<tm1.2Bbr> PMID:29183906
- Lmod2 (leiomodin 2 (cardiac)): Lmod2<tm1(KOMP)Vlcg>/Lmod2<tm1(KOMP)Vlcg> PMID:26487682; Lmod2<Tn(pb-Act-RFP)1.1Zhu>/Lmod2<Tn(pb-Act-RFP)1.1Zhu> PMID:27274810
- Klhl40 (kelch-like 40): Klhl40<tm1(KOMP)Vlcg>/Klhl40<tm1(KOMP)Vlcg> PMID:24960163

Further genes annotated to more specific terms (7):
- Bin1 (bridging integrator 1)
- Dmpk (dystrophia myotonica-protein kinase)
- Hdac2 (histone deacetylase 2)
- Itpa (inosine triphosphatase (nucleoside triphosphate pyrophosphatase))
- R3hdml (R3H domain containing-like)
- Slc8a1 (solute carrier family 8 (sodium/calcium exchanger), member 1)
- Xirp1 (xin actin-binding repeat containing 1)
